DIFI
Homo sapiens, Enrichr library DepMap CRISPR GeneDependency CellLines 2023

Set type: genes whose CRISPR knockout reduces the fitness of a cancer cell line
Resource: https://depmap.org/

Genes (486):
HSBP1 UBA6 TRIB1 CDK6 H3C1 PLEC GPR152 MRPL46 ROCK1 B4GALT3 RELT HENMT1 MRGPRD GOT2 RNF121 MXRA7 CABP4 RAC3 CBX4 SLC2A1 DOT1L MRPL47 DUXA SMG1 TPCN2
LIN9 SLC52A2 GAB1 AKT1 ERCC6L YAP1 CSNK2A1 BMPR1A LARP1B PLEKHB1 MFN1 ARID5B PPP1R3E HIBCH MRPS7 GET1 CXXC1 ZNF385A KCNK7 MRPL51 EED VPS29 MYB SLC4A7 PIGY
CXCL1 COP1 AMY2A CD300C TEN1 TAS1R3 NDUFA1 KCNC1 TRIM23 WDR70 SLC35A2 CTNNB1 RRAGC PALM CFAP144 H2AC7 APCS CNN2 CDCA3 TEDC1 WDR36 EIF4H THOC6 CLCC1 CEP131
TH BIVM ARL4A PDCD5 RPS2 PLA2G12A SLC7A1 TADA1 FCGR1A LCE1B RPL21 CACNB3 XRCC4 LZIC TCF7L2 PPA2 SCYL1 TAF5L ATP5ME H1-2 SPATA33 COX5B SLC25A38 NFE2L3 SLC25A19
COASY RPL36A TOX4 SDHB B3GAT3 RAB10 OLFML3 P2RY6 ADSS2 YWHAZ TAF6L HIP1R PPP1R42 LLGL2 H4C5 SHOC2 CRAMP1 PEX6 TIGD1 UBE2Z CHD8 RABIF JMJD6 ARHGDIA FAM161A
KRT6A INTS13 CISD2 KRAS HEATR3 INS ARHGAP11A KATNB1 EIF3K MZF1 THAP3 AREL1 KAT7 RRN3 SDHAF2 CKS2 VPS45 MIB1 CCNE2 KRTAP5-3 ZNF428 NASP MRPS6 INTS15 RCOR1
MTHFD1 SLC38A2 SUZ12 LST1 POC5 INTS14 FPGS TEDC2 UBE2A MAPK15 ISYNA1 ZFC3H1 H3-3B TBL1XR1 STUB1 PIGL PTBP1 ARMCX6 HK2 GABARAP BMP2K APH1A RAD51B PDZD4 SMAD4
CCDC88B RPL15 TRNAU1AP BRAT1 FBF1 UBE2J2 MBD3 NSMCE4A MRPS2 ARID2 ZNF382 FKBPL H3C10 SCG5 SDC1 ALG10B TAF1D MANF IL31 PSTK TLK1 UBE2O PDCL3 DET1 LCE2C
MYBL2 STN1 GRAP CCDC137 GLRX5 PCGF1 BNIP3 UBA5 B3GLCT EEF1A1 UBE2H KRTCAP2 IRF2BP2 COG4 CAD DDA1 KIAA2013 CYC1 STK40 TIPARP C9orf78 FERMT3 AHCYL1 TUBB4B SH3BP5L
EIF4E2 RAB7A FBLIM1 MCPH1 SUMO2 C1QTNF1 TRIM28 ZNF91 BBS5 ZBTB7B KRT8 TADA2B SMAD7 NDUFA6 INTS4 BLM LCE1F LCN6 SLC20A1 TEFM UGT1A9 CABIN1 CAMLG PLCB3 TRAPPC13
MED19 MAFG NDUFB1 ACTRT3 RPL7L1 CALCB NAMPT GAL NUP37 H4C1 FAM168A WDR73 CDX2 ZDHHC20 ANKRD65 CIAO2A HSF1 UQCRB H4C3 DEPDC4 LCE3C RRAD TXNDC9 PPME1 SNRPA
UMPS AIP PIGB FLII POLR2M FAM25A MKI67 ZNF322 PDCD6 TMEM94 SNX6 PRUNE1 FASN LTBP3 FURIN RPL35A GGA3 NMNAT1 RBM24 TCERG1 CES1 CNOT7 SOX9 SPRR1B WDR59
RNF168 ATP5MK IGF1R APH1B B3GNT2 MRPL50 STIP1 KRTAP9-6 STAM POU2F1 CCDC144A VTI1B SNRPD3 ZNF763 ZNF468 RPL13A PIGH H4C9 POC1A FSCN2 EFR3A HAPLN2 MRPL24 BRPF1 COX6B1
RIT1 CD276 ALG6 RPS10 BSCL2 C11orf58 KDM1A ZFP69 RPL23A VPS16 PDCD6IP UBE2K FAAP100 SSR2 SETD1B THAP5 STXBP3 SPTLC2 TMEM44 SOCS5 CIT RPL6 GNL1 TDG NPEPPS
WSB2 SCRT1 HNF1A CNIH4 BAIAP2 DHODH GART ZNF544 UBE2V1 TMEM167A ZMYM4 KCTD10 MTRF1L APOBEC4 MAF1 CCDC25 HNF4A KIF14 PHAF1 UFC1 PRKAG1 IMPDH2 KRTAP4-9 CCDC152 CARNS1
GAB4 MRPL23 TSEN34 ASCL2 RELA KAT2A STX4 MYT1 IST1 CHKA IDI1 ACACA AQP12B LCN8 ATP5MGL COXFA4 UXS1 SCNM1 VPS4B PITPNM1 SEPHS2 SPTSSA PRKACA KLHL11 ELF1
TUBE1 B3GNT3 ATP5MC1 VOPP1 CCDC73 AKR1B1 H2AC25 KRTAP10-9 ARHGEF5 DPP7 ELMOD2 RASGRP2 FDFT1 NXT1 RMI2 C1QTNF12 KRTAP5-1 MAPKAP1 LCN15 FOSL1 NRBF2 SULT6B1 TBC1D10C MIOS RNASEK
SSR3 KLF5 RING1 QRSL1 OLA1 OVOL1 MUC20 NDUFV1 SATB1 TRIM61 TTC7A FGF19 MYOD1 OTUB1 SLC25A10 FANCL EGFR KMT2D RPSA CEP55 BTRC P2RY2 NISCH PAAF1 THRAP3
ZACN RNF41 DUSP22 TUBD1 HNRNPA1L2 MRPS25 SLC1A5 RNF181 DCAF15 RBM6 SUPT20H MTA2 CDC25A MIF4GD MBOAT1 PIK3CA INTS10 H4C7 KMT5B TIMMDC1 SLC19A2 PIGV VEZT SLC5A3 POLR3G
SOS1 SMIM3 ZBTB7A MRPL48 H3-4 RAF1 EHMT2 RSAD1 FOXK1 TFEC PFAS
